# TMEM26-AS1

Organism: Homo sapiens
Source: Enrichr library lncHUB lncRNA Co-Expression
Set type: genes whose expression correlates most with the named gene across public RNA-seq samples
Resource: https://amp.pharm.mssm.edu/lnchub/

Genes (100):
BMPR1B, ATOSA, MAGED2, STC2, LMX1B, KIAA0040, TADA2B, RAB6C, ELP2, PIEZO2, RERG, NBPF4, CLSTN2, ELAPOR1, KIF16B, RASEF, ARHGEF38, POTED, DCDC1, TMEM268, FAM241A, MGAT4A, GATA3, THUMPD1, TRPS1,
HCAR1, RABEP1, SMIM14, RUNDC1, HHAT, TTC6, TPRG1, BTRC, CELSR1, INPP4B, FLNB, BCL2, LRBA, ELOVL5, AZGP1, RAB30, CDYL2, XBP1, SUSD3, LDLRAD3, CCNG2, NBPF6, CYBRD1, NEK10, CCDC170,
ZBTB41, AR, IL6ST, C1orf21, PREX1, GFRA1, SPOPL, TBC1D9, AFF3, ST8SIA6, C5AR2, ZNF24, ZNF552, SLC39A9, EVL, SCUBE2, PRLR, ESR1, LYPD6, TMEM26, IRX5, DCPH1, WDR31, TTC39A, ZNF92,
GREB1, NKAIN1, CYP4X1, PTPRT, DENND1B, WWP1, ZFAND4, KCTD3, MRPS30, SH3BGRL, RTN4RL1, PKIB, KDM4B, NUMA1, MRTFB, SLC39A6, EFHD1, MLPH, GASK1B, CACNA1D, PGR, FOXA1, TIGD6, TMEM25, CT62
